Set: lipase activity (GO:0016298)
Species: Caenorhabditis elegans
Database: WormEnrichr library Coexpression Predicted GO Molecular Function 2018
Set type: genes predicted for the term from their co-expression with genes already linked to it

Genes (181):
oatr-1, klo-2, F11F1.1, R07E3.1, hgo-1, ads-1, nuc-1, cpr-4, glc-1, lipl-5, dhs-3, alh-12, ugt-6, F19C7.4, vha-6, cest-2.2, cpr-6, fat-4, F09C8.1, ges-1, fat-6, gst-20, dhs-21, best-21, gpa-17,
gst-10, gcst-1, asp-6, hmit-1.3, fut-1, srp-6, lipl-2, cyp-33E1, sgk-1, lipl-1, alh-1, ugt-41, ugt-5, Y40H7A.10, ceeh-2, cdf-2, Y47G6A.5, asah-2, gst-42, asp-17, asm-2, asm-3, W02B12.1, F19C7.2, K07E3.4,
Y65B4BR.1, kqt-2, npr-28, pgp-11, fil-1, fat-2, asah-1, cyp-35A2, acox-1.4, elo-5, pbo-4, srp-8, fshr-1, eppl-1, pyk-2, ugt-17, sma-10, asp-5, cpr-9, ech-7, acl-12, Y32F6A.4, ugt-18, asp-8, amt-4,
ctl-2, cpr-1, best-5, klo-1, F09G2.1, sek-4, ctl-1, asp-14, nhr-8, cat-4, acox-1.6, Y32F6A.5, smf-3, endu-2, spp-5, R09F10.1, C28G1.10, asp-4, elo-6, ipgm-1, best-7, alh-11, aqp-4, nlp-40, F56F10.1,
D2030.2, flr-1, alh-3, ugt-58, F35C8.5, hizr-1, pept-2, cyp-34A9, qdpr-1, fat-5, ugt-2, best-14, C46G7.1, cpr-3, C26B9.5, asp-1, exc-15, zipt-2.1, slcf-1, gldc-1, Y51B9A.9, lgc-44, pmt-1, Y73B6BL.37, lin-18,
pcp-1, ctsa-2, F32H5.1, ceeh-1, ZK550.6, fat-3, ugt-54, cpz-2, pgp-3, F25E2.3, inx-15, C31H5.6, cest-13, ctsa-1.2, F59F5.3, cyp-33E3, acl-7, Y105C5A.24, asp-12, ftn-1, fard-1, maoc-1, gcp-2.1, acox-1.5, cyp-33E2,
endu-1, cyp-34A8, aqp-1, F49E12.10, mrp-3, cyp-33C7, kgb-2, sulp-8, asp-3, itr-1, sek-6, gba-4, plpp-1.2, lgmn-1, ugt-44, cest-1.1, spp-1, gba-1, asp-2, cest-1.2, cyp-34A10, pcp-2, B0252.1, cyp-33C9, bcmo-2,
rhr-1, K12H4.7, cyp-33A1, slc-9B.2, cyp-33C4, Y7A5A.1
